Therapeutic Target Database, literature-reported target

Drugs by highest clinical status
Investigative: ML9 (blocker (channel blocker)); hyp 9 (activator); SLG (activator); 20-HETE (activator); flufenamate (activator); SAG (activator); KB-R7943 (blocker (channel blocker)); lysophosphatidylcholine (activator); ACAA (blocker (channel blocker)); OAG (activator); 2-APB (blocker (channel blocker))

Function: Thought to form a receptor-activated non-selective calcium permeant cation channel. Probably is operated by a phosphatidylinositol second messenger system activated by receptor tyrosine kinases or G-protein coupled receptors. Activated by diacylglycerol (DAG) in a membrane-delimited fashion, independently of protein kinase C. Seems not to be activated by intracellular calcium store depletion.
Class: Transient receptor potential catioin channel
Synonyms: TRPC6; TRP6; STrpC6
Gene: TRPC6
Target: Short transient receptor potential channel 6 (TRPC6)
